Organism: Homo sapiens
Source: ChEA3 tissue library, pancreas
Content: genes co-expressed with the factor in samples of this tissue

Co-expressed genes (300):
ZNF688, SFI1, KXD1, CSF2RA, KB-1980E6.2, CNR2, GDPGP1, PCNX2, IBA57, SULT1A1, ALG14, RHD, CNDP1, NIFKP4, MS4A10, RP11-354K4.1, RP11-473P24.2, TMEM239, SYCP3, AFMID, AICDA, OR7E21P, RPS2P45, MS4A2, CD3G,
RP11-503N18.5, RP1-34L19.1, AC008686.1, RP11-531F16.3, OR7E35P, RP5-994D16.11, U2AF1L4, RP11-451G4.2, RP1-296G17.3, MTND2P40, ABC7-42418200C9.1, MSX1, AC091493.1, HTATSF1P1, PGBD4, RP11-113I24.1, MARK2P8, KLHL34, PDGFA, RP11-532L16.1, MTND4P13, RP11-43P5.1, LYPD4, SCUBE1, RHOXF2B,
RP11-628J14.1, RP11-382J24.2, CELF5, DNAJB5P1, CTD-2062F14.2, FGF8, RP5-928E24.4, MYOG, UBTFL9, PPM1N, SLC25A48, RP11-350G24.2, MTHFD2P1, KRTAP5-4, HMGN1P14, KLLN, RP11-703I16.3, GCM1, IMPDH1P6, OR8B5P, EMX2, CTAGE12P, RP11-21G15.1, RP11-66N5.2, RP11-362F19.2,
RP13-383K5.4, RPS3AP46, AC004386.4, GPR85, GBP1P1, OR7E55P, ZNF66, OR7E148P, CTD-2299E8.1, CYCSP35, MTATP8P2, RP11-266E8.2, RP11-329N22.2, RPGRIP1, BRD7P1, RP11-307L3.2, PRAMEF17, RP11-104C4.6, RP6-159A1.2, OR2H2, RPL22P18, CDKL1, RP11-480O10.2, SEC63P2, RP11-159K7.1,
UBE2HP1, VN1R8P, MTND1P14, ZNF72BP, LARP1BP1, PPP1R12BP1, RP11-1217F2.22, CDY7P, PSMC1P3, RP5-964H19.2, FARSBP1, CTD-3233P19.8, SLC35G3, RPL7AP69, RP11-534I8.1, RP1-292B18.1, RPS20P35, LMO3, AC025263.3, AC090453.1, RPL23AP19, RP11-420K14.1, NDUFB4P2, AK6P2, RP11-638L3.4,
UBE2NL, GNAQP1, RP3-455H14.1, EFR3B, ZNF736P11Y, RP11-342F17.2, RPS5P7, RP11-93O17.2, RP11-548N1.1, CCNDBP1, PPP1R2B, TSPY5P, ERHP1, TTC39C, MYO3B, DASS-23B5.1, TPT1P12, SDHCP4, FAM110D, WIF1, UBTFL11, SCRG1, SDAD1P2, RP11-472B18.1, ZNF284,
RP11-364M6.1, MTND5P21, CMB9-14B22.1, IFNL3P1, ZNF92P2, VEZF1P1, EYA1, RP4-775C13.1, AC073055.2, RNASEH2B, USF1, ADRB1, OTUD4P1, SHCBP1L, FUCA1P1, AC010733.5, RPL21P135, HNRNPA1P47, NPM1P14, SHLD2P2, RP11-883G10.1, PPIL6, DDX6P2, LRRC37A, RP4-673D20.6,
YWHAQP7, NT5C3AP1, SERBP1P1, SDC3, CD47, CELF4, AC004938.5, WNT3, CDC42SE1, TPT1P11, RP3-341D10.1, RP11-494M8.1, RP11-309P22.1, RP11-347H15.2, DLX6, RPL6P21, SLC60A2P1, FGF18, MYADML, GRM3, CIBAR1P1, CRB1, OPRK1, CT55, TBR1,
AC073264.10, TUBB4BP7, CTD-2538A21.1, RPL7AP31, MIR9-1HG, ZNF723, TMPRSS11B, STAR, BCDIN3D, ENO4, AC017078.1, RP11-163G10.2, TEX56P, RPS3AP5, RPL7P36, HNRNPA1P28, SPMIP2, CCNL2P1, RPS6P21, RP11-474L11.5, CFAP53, HMGB3P5, GSTA9P, LILRA5, BTBD7P1,
SUZ12P1, INTS6, AKAP17BP, RP4-791C19.1, MKRN9P, KIAA1210, EIF2S2P5, GTF2IRD2P1, NPM1P11, RP11-179A10.2, RP11-608O8.2, RP11-256K7.1, TNIP3, AC074141.3, RAD51AP1P1, SRGAP2B, AC083899.1, RPL23AP48, WBP2NL, PPIAL4G, RP11-792A8.3, TUBBP2, FAM76A, ZNF519P3, PMS2P5,
RP11-694O4.1, H2BC26, RBM17P4, ZNF733P, CTD-3006G17.2, GPATCH2, VRK3, SVIL2P, RP11-123C21.2, YWHAZP3, CACNG2, NAP1L1P2, EEF1GP3, ZNF849P, ST13P3, RAD52, OFD1P17, RP11-383G6.4, RP11-349N19.2, RP11-613H2.2, RP11-129B9.1, SALL3, RP11-631M6.3, IL5RA, RP6-191P20.3,
RP11-114M5.1, FANCD2, GAN, ELAVL3, DCUN1D3, RP11-462L8.2, TERB1, HNRNPA1P23, RPL7AP64, PSG2, RP11-112N23.1, NDUFAF4P2, SLC13A1, EEF1A1P31, BCORP1, GON4L, RP11-359H18.2, RP11-466F5.9, HSP90AB3P, RPL4P1, MKRN5P, SIX3, BNIP3P8, MTND5P29, ZNF736P1Y

Transcription factor: ZNF414 (zinc finger protein 414)
